Organism: Homo sapiens
Source: DGIdb

Targets (15):
- ADK (adenosine kinase): NCI
- BAX (BCL2 associated X, apoptosis regulator): NCI
- CXCL8 (C-X-C motif chemokine ligand 8): DTC
- CYP1A1 (cytochrome P450 family 1 subfamily A member 1): PharmGKB
- CYP1A2 (cytochrome P450 family 1 subfamily A member 2): DTC, PharmGKB
- CYP2C19 (cytochrome P450 family 2 subfamily C member 19): DTC
- CYP2C9 (cytochrome P450 family 2 subfamily C member 9): DTC
- CYP2D6 (cytochrome P450 family 2 subfamily D member 6 (gene/pseudogene)): DTC
- CYP3A4 (cytochrome P450 family 3 subfamily A member 4): DTC
- EPM2AIP1 (EPM2A interacting protein 1): PharmGKB
- FN1 (fibronectin 1): CIViC
- GSTM1 (glutathione S-transferase mu 1): PharmGKB
- MGMT (O-6-methylguanine-DNA methyltransferase): NCI
- PLAU (plasminogen activator, urokinase): NCI
- POLA2 (DNA polymerase alpha 2, accessory subunit): TEND, TdgClinicalTrial

Compound: DACARBAZINE
